# regulation of amyloid fibril formation

Organism: Sus scrofa
Source: Gene Ontology annotations
Aspect: biological process
Evidence codes: IEA electronic annotation

Any process that modulates the frequency, rate or extent of amyloid fibril formation.

Genes annotated directly (2):
- CHRNA7 (cholinergic receptor nicotinic alpha 7 subunit): involved in, IEA
- APOE (apolipoprotein E): involved in, IEA

Further genes annotated to more specific terms (7):
APP, CLU, PFDN1, PFDN2, PSEN1, TREM2, USP8

Identifier: GO:1905906
Parent terms: is a regulation of protein metabolic process; is a regulation of supramolecular fiber organization
Regulates: regulates amyloid fibril formation
Child terms with annotated genes: negative regulation of amyloid fibril formation (5); positive regulation of amyloid fibril formation (3)
